Organism: Rattus norvegicus
Source: Rat Genome Database disease ontology annotations
Evidence codes: IDA direct assay; IEP expression pattern; ISO sequence orthology

Genes annotated directly (75):
- Adgrv1 (adhesion G protein-coupled receptor V1): ISO from ClinVar PMID:24033266
- Aldh18a1 (aldehyde dehydrogenase 18 family, member A1): ISO from ClinVar PMID:28492532
- Ank2 (ankyrin 2): ISO from ClinVar PMID:23861362
- Apc (APC regulator of WNT signaling pathway): ISO from ClinVar PMID:1316610
- Arsl (arylsulfatase L): ISO from ClinVar PMID:17576681
- Btd (biotinidase): ISO from ClinVar PMID:10206677
- Ccdc78 (coiled-coil domain containing 78): ISO from ClinVar PMID:25741868
- Chd7 (chromodomain helicase DNA binding protein 7): ISO from ClinVar PMID:17684005
- Ckap2l (cytoskeleton associated protein 2-like): ISO from ClinVar PMID:25741868
- Cul4b (cullin 4B): ISO from ClinVar PMID:25741868
- Cyp11a1 (cytochrome P450, family 11, subfamily a, polypeptide 1): IEP PMID:17880366
- Cyp17a1 (cytochrome P450, family 17, subfamily a, polypeptide 1): ISO from ClinVar PMID:10720067; ISO from CTD PMID:18645707
- Cyp19a1 (cytochrome P450, family 19, subfamily a, polypeptide 1): ISO from CTD PMID:9177373
- Dicer1 (dicer 1 ribonuclease III): ISO from ClinVar PMID:25741868
- Edn1 (endothelin 1): IEP PMID:17880366
- Eif2s3 (eukaryotic translation initiation factor 2 subunit gamma): ISO from ClinVar PMID:25741868
- Fbn2 (fibrillin 2): ISO from ClinVar PMID:28492532
- Fgf8 (fibroblast growth factor 8): ISO from ClinVar PMID:25741868
- Fgfr1 (Fibroblast growth factor receptor 1): ISO from ClinVar PMID:25741868
- Fshb (follicle stimulating hormone subunit beta): ISO from CTD PMID:18449926
- Gabrb3 (gamma-aminobutyric acid type A receptor subunit beta 3): ISO from ClinVar PMID:28492532
- Gjb2 (gap junction protein, beta 2): ISO from ClinVar PMID:10204859
- Gnrh1 (gonadotropin releasing hormone 1): ISO from CTD PMID:20063086 | treatment, ISO PMID:3097822
- Gnrhr (gonadotropin releasing hormone receptor): ISO from CTD PMID:15625238
- H1f4 (H1.4 linker histone, cluster member): ISO from ClinVar PMID:23945933
- Hsd3b1 (hydroxy-delta-5-steroid dehydrogenase, 3 beta- and steroid delta-isomerase 1): IEP PMID:17880366
- Ighmbp2 (immunoglobulin mu DNA binding protein 2): ISO from ClinVar PMID:28492532
- Igsf10 (immunoglobulin superfamily, member 10): ISO from ClinVar PMID:28492532
- Il17rd (interleukin 17 receptor D): ISO from ClinVar PMID:25741868
- Il6 (interleukin 6): ISO PMID:20221887
- Kiss1r (KISS1 receptor): ISO PMID:12944565
- Lep (leptin): ISO from CTD PMID:15070752 | treatment, IDA PMID:21790658
- Lepr (leptin receptor): ISO from CTD PMID:17229951
- Lhb (luteinizing hormone subunit beta): ISO from CTD PMID:15602022
- Lrsam1 (leucine rich repeat and sterile alpha motif containing 1): ISO from ClinVar PMID:25741868
- Map3k1 (mitogen-activated protein kinase kinase kinase 1): ISO from ClinVar PMID:25741868
- Mccc2 (methylcrotonyl-CoA carboxylase subunit 2): ISO from ClinVar PMID:25741868
- Mcm9 (minichromosome maintenance 9 homologous recombination repair factor): ISO from ClinVar PMID:25741868
- Mlh1 (mutL homolog 1): ISO from ClinVar PMID:25741868
- Mpo (myeloperoxidase): ISO from ClinVar PMID:15108282
- mt-Co1 (cytochrome c oxidase I, mitochondrial): ISO from ClinVar PMID:15647368
- Ndnf (neuron-derived neurotrophic factor): ISO from ClinVar PMID:25741868
- Nlrp3 (NLR family, pyrin domain containing 3): ISO from ClinVar PMID:11687797
- Nod2 (nucleotide-binding oligomerization domain containing 2): ISO from ClinVar PMID:11385576
- Nr0b1 (nuclear receptor subfamily 0, group B, member 1): ISO from CTD PMID:7990958
- Nr5a1 (nuclear receptor subfamily 5, group A, member 1): ISO from ClinVar PMID:25741868
- Padi6 (peptidyl arginine deiminase 6): ISO from ClinVar PMID:31042289
- Pcsk1 (proprotein convertase subtilisin/kexin type 1): ISO PMID:11874690
- Phip (PHIP subunit of CUL4-Ring ligase complex): ISO from ClinVar PMID:25741868
- Pnpla6 (patatin like domain 6, lysophospholipase): ISO from ClinVar PMID:25033069
- Pnpla7 (patatin like domain 7, lysophospholipase): ISO from ClinVar PMID:31042289
- Pola1 (DNA polymerase alpha 1, catalytic subunit): ISO from ClinVar PMID:25741868
- Pold1 (DNA polymerase delta 1, catalytic subunit): ISO from CTD PMID:23770608; ISO from ClinVar PMID:25741868
- Polr3b (RNA polymerase III subunit B): ISO from ClinVar PMID:25339210
- Prkg1 (protein kinase cGMP-dependent 1): IEP PMID:20463352
- Prl (prolactin): ISO from CTD PMID:15829128
- Prop1 (PROP paired-like homeobox 1): ISO PMID:15941866
- Rims1 (regulating synaptic membrane exocytosis 1): ISO from ClinVar PMID:28492532
- Rnu6atac (RNA, U6atac small nuclear): ISO from ClinVar PMID:38484052
- Ryr1 (ryanodine receptor 1): ISO from ClinVar PMID:11873057
- Scn4a (sodium voltage-gated channel alpha subunit 4): ISO from ClinVar PMID:1310898
- Setd5 (SET domain containing 5): ISO from ClinVar PMID:25741868
- Slc29a3 (solute carrier family 29 member 3): ISO from CTD PMID:20140240
- Snrpe (small nuclear ribonucleoprotein polypeptide E): ISO PMID:22258617
- Sohlh1 (spermatogenesis and oogenesis specific basic helix-loop-helix 1): ISO from ClinVar PMID:25741868
- Spop (speckle type BTB/POZ protein): ISO from ClinVar PMID:25741868
- Srd5a2 (steroid 5 alpha-reductase 2): ISO from ClinVar PMID:12699446
- Stag3 (STAG3 cohesin complex component): ISO from ClinVar PMID:25741868
- Star (steroidogenic acute regulatory protein): IEP PMID:17880366
- Stk11 (serine/threonine kinase 11): ISO from ClinVar PMID:25741868
- Tac3 (tachykinin precursor 3): ISO from CTD PMID:19079066
- Tacr3 (tachykinin receptor 3): ISO from CTD PMID:19079066
- Triobp (TRIO and F-actin binding protein): ISO from ClinVar PMID:24033266
- Tsc2 (TSC complex subunit 2): ISO from ClinVar PMID:25741868
- Wfdc17 (WAP four-disulfide core domain 17): ISO from ClinVar PMID:25741868

Genes annotated directly: ISO from ClinVar (5):
Taldo1, Ash1l, Utrn, mt-Nd1, Prmt7

Further genes annotated to more specific terms (121):
- Klb (klotho beta)
- Nhlh2 (nescient helix loop helix 2)
- Pogz (pogo transposable element derived with ZNF domain)
- Ccdc141 (coiled-coil domain containing 141)
- Cpe (carboxypeptidase E)
- Prokr2 (prokineticin receptor 2)
- Scn2a (sodium voltage-gated channel alpha subunit 2)
- Gpn2 (GPN-loop GTPase 2)
- Wnt4 (Wnt family member 4)
- Fancl (FA complementation group L)
- Hars2 (histidyl-tRNA synthetase 2, mitochondrial)
- Axl (Axl receptor tyrosine kinase)
- Zfpm2 (zinc finger protein, multitype 2)
- Spidr (scaffold protein involved in DNA repair)
- Rab3gap1 (RAB3 GTPase activating protein catalytic subunit 1)
- Dmrt2 (doublesex and mab-3 related transcription factor 2)
- Dusp6 (dual specificity phosphatase 6)
- Stat1 (signal transducer and activator of transcription 1)
- Sra1 (steroid receptor RNA activator 1)
- Wdr11 (WD repeat domain 11)
- Hrob (homologous recombination factor with OB-fold)
- Tp53 (tumor protein p53)
- Foxa2 (forkhead box A2)
- Tgfbr2 (transforming growth factor, beta receptor 2)
- Alk (ALK receptor tyrosine kinase)
- Nlgn3 (neuroligin 3)
- Sema3a (semaphorin 3A)
- Sry (sex determining region Y)
- Ptch1 (patched 1)
- Mrps22 (mitochondrial ribosomal protein S22)
- Twnk (twinkle mtDNA helicase)
- Sema3e (semaphorin 3E)
- Fbn1 (fibrillin 1)
- Sema3f (semaphorin 3F)
- Dcaf17 (DDB1 and CUL4 associated factor 17)
- Phf6 (PHD finger protein 6)
- Otud4 (OTU deubiquitinase 4)
- Arhgap5 (Rho GTPase activating protein 5)
- Dpyd (dihydropyrimidine dehydrogenase)
- Huwe1 (HECT, UBA and WWE domain containing E3 ubiquitin protein ligase 1)
- Otx2 (orthodenticle homeobox 2)
- Gh1 (growth hormone 1)
- Sox11 (SRY-box transcription factor 11)
- Tymp (thymidine phosphorylase)
- Dhh (desert hedgehog signaling molecule)
- Zswim7 (zinc finger, SWIM-type containing 7)
- Flrt3 (fibronectin leucine rich transmembrane protein 3)
- Psmc3ip (PSMC3 interacting protein)
- Igfbp3 (insulin-like growth factor binding protein 3)
- Sod1 (superoxide dismutase 1)
- Plxna3 (plexin A3)
- Ar (androgen receptor)
- Fgf17 (fibroblast growth factor 17)
- Tbc1d20 (TBC1 domain family, member 20)
- Plekhg5 (pleckstrin homology and RhoGEF domain containing G5)
- Eral1 (Era-like 12S mitochondrial rRNA chaperone 1)
- Pten (phosphatase and tensin homolog)
- Spry4 (sprouty RTK signaling antagonist 4)
- Lmna (lamin A/C)
- Igsf1 (immunoglobulin superfamily, member 1)
- Akr1c2 (aldo-keto reductase family 1, member C2)
- Nr2f2 (nuclear receptor subfamily 2, group F, member 2)
- Gata4 (GATA binding protein 4)
- Dmrt1 (doublesex and mab-3 related transcription factor 1)
- Nsmf (NMDA receptor synaptonuclear signaling and neuronal migration factor)
- Emx2 (empty spiracles homeobox 2)
- Rab3gap2 (RAB3 GTPase activating non-catalytic protein subunit 2)
- Nrxn1 (neurexin 1)
- Tcf12 (transcription factor 12)
- Elmod3 (ELMO domain containing 3)
- Rspo1 (R-spondin 1)
- Man2c1 (mannosidase, alpha, class 2C, member 1)
- Sncb (synuclein, beta)
- Fezf1 (Fez family zinc finger 1)
- Arhgap35 (Rho GTPase activating protein 35)
- Bnc1 (basonuclin zinc finger protein 1)
- Wt1 (WT1 transcription factor)
- Dap3 (death associated protein 3)
- Nup107 (nucleoporin 107)
- Kcna1 (potassium voltage-gated channel subfamily A member 1)
- Kiss1 (KiSS-1 metastasis-suppressor)
- Hs6st1 (heparan sulfate 6-O-sulfotransferase 1)
- Sox10 (SRY-box transcription factor 10)
- Esr2 (estrogen receptor 2)
- Bmp15 (bone morphogenetic protein 15)
- Ocrl (OCRL, inositol polyphosphate-5-phosphatase)
- Cbx2 (chromobox 2)
- Polr3a (RNA polymerase III subunit A)
- Dhx37 (DEAH-box helicase 37)
- Sod2 (superoxide dismutase 2)
- Fshr (follicle stimulating hormone receptor)
- Tafazzin (tafazzin, phospholipid-lysophospholipid transacylase)
- Cat (catalase)
- Bbip1 (BBSome interacting protein 1)
- Lars2 (leucyl-tRNA synthetase 2, mitochondrial)
- Hsd17b4 (hydroxysteroid (17-beta) dehydrogenase 4)
- Tp53<em1Sage>
- Clpp (caseinolytic mitochondrial matrix peptidase proteolytic subunit)
- Lgr4 (leucine-rich repeat-containing G protein-coupled receptor 4)
- Prok2 (prokineticin 2)
- Ercc6 (ERCC excision repair 6, chromatin remodeling factor)
- Gli2 (GLI family zinc finger 2)
- Sos1 (SOS Ras/Rac guanine nucleotide exchange factor 1)
- Mrpl49 (mitochondrial ribosomal protein L49)
- Sin3a (SIN3 transcription regulator family member A)
- Slc35a2 (solute carrier family 35 member A2)
- Fmr1 (fragile X messenger ribonucleoprotein 1)
- Pou6f2 (POU class 6 homeobox 2)
- Tubb3 (tubulin, beta 3 class III)
- Atrx (ATRX, chromatin remodeler)
- Igf1 (insulin-like growth factor 1)
- Sox9 (SRY-box transcription factor 9)
- Chek2 (checkpoint kinase 2)
- Rnf216 (ring finger protein 216)
- Cdh1 (cadherin 1)
- Tspyl1 (TSPY-like 1)
- Rab18 (RAB18, member RAS oncogene family)
- Nos2 (nitric oxide synthase 2)
- Vdr (vitamin D receptor)
- Ppp2r3c (protein phosphatase 2, regulatory subunit B'', gamma)
- Tanc2 (tetratricopeptide repeat, ankyrin repeat and coiled-coil containing 2)

Disease: hypogonadism
A gonadal disease that is characterized by diminished functional activity of the gonads.
Identifier: DOID:1924
Synonyms: hypergonadotropic hypogonadism
Parent terms: is a gonadal disease
Child terms with annotated genes: Borjeson-Forssman-Lehmann syndrome (1); Warburg micro syndrome (4); hypomyelinating leukodystrophy 7 (7); MEHMO syndrome (1); syndromic X-linked intellectual disability Cabezas type (1); X-linked intellectual disability-hypotonic facies syndrome-1 (2); hypogonadotropic hypogonadism (55); Boucher-Neuhauser syndrome (2); De Sanctis-Cacchione syndrome (1); Woodhouse-Sakati syndrome (1); gonadal dysgenesis (64); Klinefelter syndrome (31); eunuchism (7); Hypogonadism and Testicular Atrophy (7); Sexual Infantilism (1); Martsolf Syndrome (8)
